Carboxypeptidase A1 (CPA1)
Therapeutic Target Database, literature-reported target

Gene: CPA1
Synonyms: CPA
Class: Peptidase
EC number: EC 3.4.17.1
Function: Carboxypeptidase that catalyzes the release of a C-terminal amino acid, but has little or no action with -Asp, -Glu, -Arg, -Lys or -Pro.

Drugs by highest clinical status
Investigative: SQ-14603 (inhibitor); DL-benzylsuccinic acid (inhibitor); PMID18078750C1b (inhibitor); 2-Thiomethyl-3-Phenylpropanoic Acid (inhibitor)
